# cardiolipin biosynthetic process

Organism: Rattus norvegicus
Source: Gene Ontology annotations
Aspect: biological process
Evidence codes: IBA biological aspect of ancestor; IEA electronic annotation; ISO sequence orthology; ISS sequence or structural similarity

The chemical reactions and pathways resulting in the formation of cardiolipin, 1,3-bis(3-phosphatidyl)glycerol.

Genes annotated directly (4):
- Crls1 (cardiolipin synthase 1): involved in, ISS; IBA; ISO
- Pgs1 (phosphatidylglycerophosphate synthase 1): involved in, IEA; IBA
- Ptpmt1 (protein tyrosine phosphatase, mitochondrial 1): involved in, ISS; ISO
- Tamm41 (TAM41 mitochondrial translocator assembly and maintenance homolog): involved in, IEA; IBA

Identifier: GO:0032049
Parent terms: is a phosphatidylglycerol biosynthetic process; is a cardiolipin metabolic process
